FOXD3 (forkhead box D3)
Homo sapiens, ChEA3 tissue library, other lower GI

Content: genes co-expressed with the factor in samples of this tissue

Co-expressed genes (300):
CTXN2, MALL, NBPF4, ANTXRL, XKR7, SULT1A3, RP11-1223D19.2, LRRC77P, PTMAP4, FAM187B2P, NBPF7P, ENPP7P7, CPLX3, RBMY2TP, CEACAM20, SLC25A24P1, AC096579.13, PPP1R2P1, TRGV4, AKR1C8, CYP4F23P, GS1-600G8.4, TRGV3, AC025263.3, TRBV27,
PDZK1P1, ST3GAL1P1, ZBTB45P1, RP11-586K12.13, NBPF5P, ANTXRLP1, KRT89P, RP11-15B24.3, AC007228.8, CH17-478G19.2, VENTXP6, RP11-440I14.4, RP11-481L19.2, RP5-1059H15.1, RP11-481L19.3, HSFY2, ENPP7P3, BMS1P7, ENPP7P2, BP-2171C21.2, CTD-2547E10.6, RP11-84A14.6, MOXD2P, AC130709.1, OR8B1P,
RP11-343C2.9, RP11-690I21.3, UBE2L2, HCG22, API5P2, RP11-123K3.4, LILRP2, PKD1L3, TRBV11-1, MRPS6P2, ATXN3L, PFN1P3, AC073464.7, RPL23AP1, RP11-23J9.6, TRGV1, OR5BK1P, RP11-69H7.2, HMGN2P47, RP11-345F18.1, NBPF6, GPR79P, FAM74A3, RP11-403I13.9, RP11-885B4.2,
RP11-100G15.12, BMS1P21, TMEM247, RP11-756A22.7, RP11-141C7.5, RP11-12A20.11, AC010642.2, XX-FW81066F1.2, RP1-172N19.1, RP11-403I13.4, OR10Y1P, SEC16B, PHB1P8, IMPA1P1, ZBTB32, DEFB109B, RBMY2EP, PGBD4P3, SLC6A21P, AC027682.1, RP11-382B18.5, BTG1P1, ENPP7P4, AC114737.3, SLC25A24P2,
HCG27, SNX18P26, PFN1P9, SPTLC1P1, LY6L, HMGN2P20, RP11-303G3.6, GLUD1P6, MYH1, CTC-250P20.2, RP11-508N22.9, CCDC179, PAGE5, RP11-402G3.5, RP11-505K9.4, RP11-157L3.6, STRIP1, PFN1P4, TRGV5, SERPINA15P, RP11-141C7.2, HMGN2P28, CCDC196, NIPA2P1, OR5BT1P,
HNRNPA1P7, ACTN3, HNRNPA1P9, RP11-64D22.5, IFNWP19, AP002884.2, RP5-937E21.8, AC090958.5, UOX, RP13-210D15.9, C5orf67, CTD-2134P3.2, MYADML2, RP4-614O4.11, RP11-128B16.5, RPL23AP18, NME2P1, BMS1P3, RP11-529I21.2, PDXDC1, OOSP1, ZNF705EP, DEFB109D, RP11-83J16.3, RP11-474N8.9,
OR5BA1P, AC005779.2, RP11-495P10.9, SIGLEC6, RP11-433C9.3, RP3-465N24.5, MGAM2, AC213203.1, FMO2, CDRT15, RP11-741G21.1, RP11-77K12.5, RP11-262H14.11, OR8T1P, SIGLEC17P, RP11-50E11.2, FADS2B, PIK3R6, AP003419.11, RP11-454P7.3, TRBV11-3, RP11-214K3.25, FBP2, PCBP2, AC093724.2,
AP1B1P1, ACKR5, CD99P1, RP11-23J9.7, ALPP, TMEM238L, RNY4P13, FAM25A, FAM238A, CHRNB2, RPL23AP51, RP5-875O13.7, MT1CP, CTC-479C5.6, RP11-369J21.13, HMGN2P27, HNRNPA1P62, AC010547.9, AP005242.1, AC243587.1, HMGN2P5, PRSS51, RP11-536C10.20, ABCB1, FIGNL2,
RP11-250H24.2, SVIL2P, HNRNPA1P17, RP11-236F9.2, RP11-368M16.7, ACSM4, SNX18P2, PRAC2, UBE2L4, RP11-550I24.3, RP11-392E22.5, PPP2R2D, HMGN2P35, GOLGA8M, RP11-478C6.2, DNMT3L, NLRP3P1, RP11-576N17.3, AC007283.4, RBBP4P2, PARP4P3, TRGV2, CSPG4P13, PTCHD3P1, OR2A1,
AF011889.5, AC144568.4, VPS11, CYP4F25P, RPS21P4, PCBP2P1, KRTAP5-2, RP11-212P7.1, FAM27B, KCNJ10, IL36RN, RP11-403P17.5, RPL23AP11, ESRRAP2, AF213884.1, XXBAC-BPG181B23.6, RPS9P1, CTC-295J13.3, LMAN1L, GS1-259H13.13, IGHVII-44-2, PFN1P6, RP5-875O13.6, IDSP1, CRHBP,
AC055876.1, OR52H2P, NUP210P3, ZNF839P1, RP11-1281K21.2, RP11-58C22.1, MT1DP, RP11-55J15.2, RP11-574E24.3, MED28P7, CPSF1P1, FAM25G, SMURF2P1, AC073135.8, CICP6, SPDYE18, OR52V1P, CTD-2012B7.1, PGAM2, SIGLEC22P, RP11-495P10.10, UBE2Q2P6, TRGV8, PPP1R2, CALR4P,
RP11-98L12.2, BMS1P2, IGKJ2, TLX1, HNRNPA1P33, AC007389.1, NKX2-2, RP11-453E17.3, OR2U1P, CTD-2313N18.7, OR2A42, RP11-848G14.2, IL9R, OR56B4, RP11-403F21.4, RP11-96C23.11, GREP1, RP11-23J9.3, KDM4E, AKR1C7P, RPSAP41, SMIM35, RP11-723O4.3, RP11-1221G12.2, PFN1P10
